hsa-miR-4732-3p
Homo sapiens, Harmonizome dataset TargetScan Predicted Nonconserved microRNA Targets

Link: http://www.targetscan.org/cgi-bin/targetscan/vert_70/targetscan.cgi?mirg=hsa-miR-4732-3p
Set type: microRNA
Association: target gene-microRNA associations predicted using nonconserved miRNA seed sequences
Measurement: association by computational motif search

Genes (424):
HMGCLL1, MBLAC1, ACOX3, GALNT12, ZNF273, RETREG3, MFN2, PAQR4, FLJ44635, CREB3, MEGF9, DISC1, KLF17, RYK, PFKM, LANCL3, MCPH1, ACSM2B, GGA2, ACSM2A, TMEM231, MSS51, SLC34A2, GPN1, OLAH,
RNASE4, RSAD1, GJA3, TMEM169, CRNKL1, TBC1D10C, ITIH6, SRF, ATRAID, AFG2A, SART3, CA13, CNTNAP1, PRR9, MAPK1IP1L, BDH1, SLC6A19, RPTOR, MGA, IL24, APOL4, SLC27A3, PATZ1, STARD7, AVPR1B,
UQCRQ, USP51, CLN6, MPZL2, ZNF212, TRMT10B, SEC23IP, RPIA, NDUFA6, ZNF324, INHBE, FLNB, CRHR2, CLDN9, ZBED11, PER2, NKX3-1, CD300LG, ZNF672, ASL, NKPD1, SNX19, OXCT1, FBH1, C10orf105,
UTS2B, FANCC, COQ9, UBE2E1, URB2, LMLN, TFR2, ZFAND1, VPS50, JADE1, CRTAM, DDIT4, FAM169A, DNHD1, GPR39, ZC3H12D, UBAC2, VSIG10, SGCD, ZNF740, PRSS38, DNAH2, HSPB7, PABIR3, TP53TG3B,
TP53TG3C, SNX5, MRM1, SLC25A45, PLD1, DPYSL3, MEIS3, NCMAP, OGFOD2, DOCK5, PLEKHN1, ZNF324B, CCR2, TTLL6, KLK10, DNMT3B, APBB1, WDR41, ITGB2, STIM2, EIF5AL1, IRF1, FAM3D, RNASEH2C, FAM221B,
IL36RN, MUC6, CD59, RIMKLA, KPNB1, DMKN, SH3BP4, CALHM1, MON1B, ARPC1B, S1PR3, NUP43, ATAT1, MPZ, IP6K2, VRTN, FOXRED2, ZNF629, ABLIM2, TBX21, S1PR5, GPD1, JMJD4, WIZ, FAM217B,
FAAP100, NFS1, RNF166, ACTR8, BCAP29, GOLGA8B, LRCH1, PANX1, TRIM65, TMEM63A, SYS1, ACER3, FJX1, FUT5, MAPRE3, SPDEF, TNS4, RHOT2, PLAAT3, CXCR5, STRA6, TMEM132B, VANGL1, USP20, METTL14,
CD1D, SPATA13, ELAC2, GADL1, DBP, SLFN5, F7, CEP68, GLYATL1, CR1, SHE, ARHGEF18, IQSEC1, CENPF, RMI1, GOLGA8A, CAPN14, FPGS, P2RY11, PCBP4, STK25, MDGA1, CDS2, PPP2R1A, GINS3,
AEN, NFYA, EDC4, EMILIN2, CDC42EP2, ZW10, LPIN2, FERRY3, FIGNL2, NCSTN, TENT5C, XAF1, TSGA10, RAX, AGPAT4, CEP63, SERP1, SEC22C, CRB2, KCNK3, PPAN-P2RY11, ITGB3, MRPL43, ARSD, PDE4A,
TRIM39, MED15, ROGDI, FRMD4B, PTPRO, TLR5, PKDCC, MRPL36, CYYR1, RBM41, PTPRK, ASF1B, TMEM217, GNPNAT1, SP5, DHX37, BSDC1, SLC36A1, CNR2, ZHX3, BCORL1, SURF6, WNT2B, TMEM154, DGKG,
MXD4, PLA2G5, SS18L1, SNX33, KIAA0319L, IGSF11, KIF1A, HEATR5B, CLMP, ASAP3, COMMD9, BDH2, CAPN7, KLRC4-KLRK1, PUS7L, MRPL45, UBTF, KLRK1, CDH16, PSMD14, DPYSL2, RAB27A, PERP, EXOC2, GYG2,
TRMT5, ETV6, FAM241A, HSDL1, SELENOS, SLC25A2, PHTF2, DRC3, UBIAD1, RPP14, CYTH2, RBM20, CNGA3, ACADSB, HSPA6, OTUB2, ZFP14, RPL28, ADAR, SLC25A15, ZNRF2, PIGN, FAH, ST7L, CEMIP,
SLC8A1, ATXN7L1, CSMD1, SLC75A1, NAPG, LMO4, UPK1B, TMPRSS13, TMTC1, SERHL2, YPEL1, EML2, UCHL5, CDHR1, KHDC3L, FAM53B, ECHDC2, LETM1, ZNF25, TET2, PCP4L1, PHKA2, MASP1, NFASC, RNF128,
GDF11, DNAJC11, CRCP, CHRDL1, CCSER1, CLDN19, KIRREL1, ZBTB24, CIB2, TREML2, FADS2, CHRNB4, BOK, PRSS50, PPP1R3A, PRDM1, MAP6, PNMA8B, POLDIP3, SYN2, TEX14, SMC2, GATA5, CHD3, MRPL22,
FOXJ1, TPCN2, GTF2H4, KBTBD2, L3MBTL3, OTX1, CACNA2D1, CYP19A1, RALGPS2, LARGE1, HUNK, CLK4, CCDC170, PLEKHA3, SLC7A2, CCM2L, USH2A, GSK3B, ODAD1, DISP2, PRSS45P, TMEM263, CD86, CD8A, DTNBP1,
ARHGEF2, MARCHF4, ACAD10, NBL1, EPHA10, MICOS10-NBL1, FGFR4, UBE2K, VARS2, RERG, NINL, PLEKHA6, SDE2, E2F3, PLEKHO2, CENPM, MCHR1, FAAH, PRR3, ADRA2A, SLC35F3, POMT2, CDKL2, CYB561D2, SLC28A1,
PLEKHJ1, TMSB15B, BMP8A, CDC42, ZNF396, POFUT2, ATF5, ZNF558, TMEM132C, TMEM121B, AGTR2, GAL3ST3, MYO9B, CD79A, KCNG3, MAZ, GABRR1, SNX21, SSR3, WDR31, PRKAG3, PXMP4, IMPA2, NCBP3
